Organism: Mus musculus
Source: Gene Ontology annotations
Aspect: molecular function
Evidence codes: IDA direct assay; IEA electronic annotation; ISO sequence orthology; ISS sequence or structural similarity

Genes annotated directly (3):
- Atr (ataxia telangiectasia and Rad3 related): enables, ISS; ISO
- Prkdc (protein kinase, DNA activated, catalytic polypeptide): enables, ISS; IEA; ISO
- Atm (ataxia telangiectasia mutated): enables, IDA PMID:11571274

GO term: histone H2AXS139 kinase activity
Catalysis of the reaction: histone H2AX-serine (position 139) + ATP = histone H2AX-phosphoserine (position 139) + ADP. This reaction is the addition of a phosphate group to the serine residue at position 139 of histone variant H2AX.
Identifier: GO:0035979
Parent terms: is a protein serine/threonine kinase activity; is a histone H2AX kinase activity
